Organism: Homo sapiens
Source: DIANA-TarBase v9

Targets supported by HITS-CLIP (695):
AAK1, ABCA2, ABCE1, ABHD18, ABHD2, ABL1, ABR, ABT1, ACAT1, ACLY, ACTR2, ADAM22, ADD1, ADD3, ADGRF5, ADGRL2, ADIPOR2, ADNP, ADRA2A, AFDN, AFF2, AFF4, AKAP11, AKAP6, AKIRIN2,
ALG10B, ALG13, ALMS1, ANGEL2, ANKIB1, ANKRD28, AP3M1, APBB2, APH1A, APP, AQR, ARID1B, ARK2N, ASH1L, ASPA, ASPDH, ASXL1, ATAD5, ATL2, ATP1A3, ATP2B1, ATP6V0A1, ATP6V1G1, ATP8A1, ATP8A2,
ATRNL1, BAZ1B, BAZ2A, BAZ2B, BCAS2, BCL11B, BICRAL, BIN1, BIVM, BLTP1, BLTP2, BLTP3B, BMI1, BPTF, BRCA2, BRMS1, BSG, BTF3L4, BTN3A2, BZW1, C11orf87, C1GALT1C1, C2CD3, C6orf62, CAB39,
CALM1, CALU, CAND1, CASC3, CASD1, CBFA2T2, CBLN4, CBX6, CCDC158, CCDC6, CCNA2, CCND1, CCNT1, CCT2, CCT6A, CD47, CDC42, CDC42SE2, CDH2, CDH6, CDK5RAP3, CDYL2, CELF6, CEMIP2, CEP350,
CHD2, CHD6, CHRDL1, CKAP5, CLMP, CMTM4, CNNM4, CNOT2, CNOT6L, CNOT7, CNOT8, CNR1, CNST, COL1A1, COL6A3, COLGALT2, COMMD3-BMI1, COPS7A, CPD, CPNE5, CRACD, CREBL2, CREBRF, CRTC2, CSF3,
CSNK1G2, CSRNP2, CSRP1, CSTF2, CSTF3, CTNNA2, CTNNB1, CTNND1, CTSD, CUL4A, CXXC5, DAG1, DCP1A, DCP2, DCUN1D4, DDR1, DDX60, DENND1B, DENND6A, DGKB, DGKI, DGLUCY, DHX9, DIAPH1, DIRAS2,
DIXDC1, DLG1, DMXL1, DNAAF9, DNAJA4, DNAJC1, DNAJC6, DNM1L, DOCK11, DOCK4, DPYSL2, DPYSL3, DRAP1, DSP, DUSP4, DUSP5, DYNLL2, DYRK1A, DYRK2, EEF1A1, EID1, EIF3E, EIF3H, EIF3J, EIF4E3,
EIF5A, EIF5A2, EIF5AL1, EIF5B, ELAPOR1, ELF1, ELF2, ENSG00000188223, ENSG00000260729, ENSG00000272617, ENSG00000273217, ENSG00000288698, ENSG00000288725, ENSG00000289694, ENSG00000289764, EP300, ERBB4, ERBIN, ERICH3, ERO1B, ESRRG, ETF1, ETNK1, ETS1, ETV1,
EVI5, EXO1, EXOC8, EXTL2, FAM114A1, FAM120A, FAM199X, FAM241A, FAM91A1, FANCI, FASN, FASTKD1, FAT3, FBXL13, FBXL17, FBXL5, FBXO30, FGF14, FH, FHOD3, FKBP4, FLNB, FNBP4, FOCAD, FOXF2,
FUT9, G3BP2, GAB1, GABBR1, GABRB2, GAS7, GATB, GET4, GJA3, GLO1, GLS, GMFB, GNAO1, GPATCH11, GPI, GPR137C, GPR17, GPR180, GPR34, GRB2, GRIA3, GRIN2B, GRM3, GTPBP1, GUCY1A2,
HDAC1, HEATR5A, HECTD1, HERC1, HIF1AN, HIPK1, HIPK3, HLCS, HMGA1, HNRNPA1, HNRNPAB, HNRNPH2, HOOK1, HSPA4L, HSPA8, HTATSF1, IARS1, ID2, IDE, IGF1R, IGF2BP3, IGFBP4, IGSF8, INO80D, INPP5A,
INTS2, INTS3, INTU, INVS, IRS1, ITCH, ITGA2, ITGB4, ITPR1, ITSN1, JAM3, JARID2, JKAMP, KALRN, KAT7, KBTBD2, KCNA6, KCNS2, KCTD5, KDELR1, KDM5B, KDSR, KIAA0232, KIF13B, KIF1A,
KIF5A, KIF5B, KIF5C, KIF6, KIFAP3, KIRREL3, KLC2, KLHL32, KMT2A, KMT2C, KMT2E, KPNA1, KTN1, LAMP2, LAPTM4A, LARP4, LARP4B, LARP6, LDLRAD4, LIN52, LIN54, LMBRD1, LMO7, LPGAT1, LPP,
LRCH2, LRRC59, LRRC8E, LZIC, MAN2A1, MAP1B, MAP2K1, MAP3K2, MAP4K5, MAP6, MAPK9, MARCHF6, MATR3, MBNL1, MCAT, MCTP1, MED14, MEGF10, MIGA1, MMS22L, MOBP, MOSPD2, MRPL35, MSH6, MSI2,
MSL3, MTCL1, MTDH, MTMR4, MTSS1, MTUS1, MYBPC1, MYCBP2, MYO10, MYO18A, MYO9A, NALF1, NASP, NBAS, NBR1, NCAPG2, NCOA1, NCOR1, NDUFAF3, NDUFS1, NELL1, NEMF, NEO1, NF1, NFATC3,
NFIA, NIPBL, NKTR, NLGN4X, NLN, NONO, NOTCH3, NPEPPS, NR2C2, NRBP1, NRDC, NRXN1, NUDCD3, NUDT21, NUP160, NUP205, NYNRIN, OGFOD1, OGT, ORC2, OSBPL8, OSTM1, OTUD1, P4HA1, PACRGL,
PACS1, PAFAH1B1, PANK3, PAX6, PCBP1, PCCA, PCDHGA1, PCDHGA10, PCDHGA11, PCDHGA12, PCDHGA2, PCDHGA3, PCDHGA4, PCDHGA5, PCDHGA6, PCDHGA7, PCDHGA8, PCDHGA9, PCDHGB1, PCDHGB2, PCDHGB3, PCDHGB4, PCDHGB5, PCDHGB6, PCDHGB7,
PCDHGC3, PCDHGC4, PCDHGC5, PCF11, PCGF3, PCID2, PCM1, PCNA, PDPK1, PDS5A, PGM2L1, PHF3, PHLPP2, PHYH, PHYHIPL, PIK3R4, PIN1, PIP4K2A, PIP5K1A, PLCB1, PLD5, PLPP1, PLPPR5, PLXNA4, PMEPA1,
PNMA2, PNN, PODXL2, POT1, POU2F1, PPIG, PPM1G, PPP1R12A, PPP2R5E, PPP4R3B, PPP6R3, PRPF38B, PRPSAP2, PRRC2B, PSD, PSENEN, PSIP1, PTPN4, PURA, QRICH1, R3HDM1, RAB3C, RAB3GAP2, RAB5A, RABEP1,
RAD51C, RALGAPB, RAN, RANBP6, RAP2C, RAPGEF1, RAPGEF6, RASGRF2, RASGRP1, RBM17, RBM27, RBM27-POU4F3, RBM5, RC3H1, RCBTB2, REEP1, REL, RELN, REPS2, RESF1, RGS19, RGS4, RHBDD1, RIMS3, RMND5A,
RNF103, RPAP1, RPL19, RPS6KB1, RPS6KC1, RSBN1L, RTN3, RUFY1, RYBP, RYK, SCN1A, SCN2A, SCN3A, SEC22B, SEC23A, SEC23IP, SEC24A, SEC61A1, SENP2, SERINC1, SETD3, SETD5, SETDB1, SFI1, SGTA,
SH3PXD2A, SHPRH, SHROOM2, SIRT1, SLC12A6, SLC1A3, SLC22A15, SLC25A36, SLC2A13, SLC35F1, SLC38A11, SLC38A2, SLC39A6, SLC39A9, SLC44A2, SLC4A8, SLC6A15, SLC71A2, SLMAP, SMAD4, SMARCA5, SMARCD3, SMCHD1, SMG1, SMKR1,
SNAI2, SNAP91, SORBS1, SORCS3, SORL1, SOS2, SPAG9, SPRED1, SQLE, SRP68, SRPK1, SRSF1, SS18, SSX2IP, STAT3, STAU1, STK26, STMN2, STRN3, STXBP5, SUB1, SUN2, SV2B, SYBU, SYNCRIP,
SYNGR1, SYNRG, SYT1, SYT11, SYT14, TAB3, TAF2, TANC2, TAOK1, TC2N, TCP1, TENM1, TET3, TF, TGFBR1, TGIF1, THSD7A, TJP1, TLCD4, TMED2, TMEM161A, TMEM209, TMEM237, TMEM243, TMEM245,
TMEM33, TMEM41B, TMEM9B, TMOD2, TMPO, TMX1, TMX2-CTNND1, TNKS2, TOP6BL, TOX4, TPD52L1, TRAF3, TRAPPC13, TRIM9, TRRAP, TRUB1, TSC22D2, TUBA1A, TUBA1B, TUBE1, TUG1, TXLNG, TYK2, UBA5, UBAC2,
UBE2H, UBQLN1, UBQLN2, UBR2, UGGT1, UNC79, UQCRC2, URI1, USP12, USP13, USP14, USP33, USP34, UVRAG, VAPB, VDAC2, VEZF1, VIM, VKORC1L1, VPS13D, VPS53, WASL, WDFY3, WDR17, WDR20,
WDR7, WNK1, WWP1, XIAP, XPO1, XPOT, XPR1, YIPF3, YPEL2, YTHDC1, YWHAB, YY1AP1, ZBED6, ZBTB10, ZBTB20, ZBTB21, ZC2HC1A, ZC3H18, ZC3HAV1, ZCCHC10, ZCCHC14, ZCCHC24, ZDHHC17, ZDHHC2, ZDHHC21,
ZDHHC7, ZFAND3, ZFAND6, ZFHX4, ZFP91, ZFX, ZMYM2, ZNF227, ZNF304, ZNF354A, ZNF462, ZNF516, ZNF608, ZNF654, ZNF664, ZNF697, ZNF778, ZRANB1, ZRANB2, ZZEF1

Targets supported by Luciferase Reporter Assay (4):
- N4BP1 (NEDD4 binding protein 1)
- OTUB1 (OTU deubiquitinase, ubiquitin aldehyde binding 1)
- MAPK1 (mitogen-activated protein kinase 1)
- TEX261 (testis expressed 261)

Targets supported by Luciferase Reporter Assay, Western Blot (1):
MPL

Targets supported by PAR-CLIP (6):
NSD1 DIMT1 ICMT NT5C3B DDX3Y EIF2B4

Targets supported by qCLASH (1):
KPNB1

microRNA: hsa-miR-708-3p
